Organism: Mus musculus
Source: CellMarker 2.0
Tissue: Muscle
Condition: normal

Marker genes (3):
- Adgre1 (adhesion G protein-coupled receptor E1): reported as F4/80; experiment (PMID 34341534)
- Cd14 (CD14 antigen): experiment (PMID 34341534)
- Itgam (integrin alpha M): experiment (PMID 34341534)

Cell type: Myeloid cell, Muscle
Cell Ontology: CL:0000763
Papers: Computational reconstruction of the signalling networks surrounding implanted biomaterials from single-cell transcriptomics. Nature biomedical engineering 2021 (PMID 34341534)
